Chronic obstructive pulmonary disease
Homo sapiens, miEAA, MNDR precursor

microRNAs (520):
hsa-mir-505, hsa-mir-1302-1, hsa-mir-339, hsa-mir-571, hsa-mir-548a-1, hsa-mir-302d, hsa-mir-519b, hsa-mir-513c, hsa-mir-103b-2, hsa-mir-658, hsa-mir-622, hsa-mir-1233-1, hsa-mir-629, hsa-mir-320d-2, hsa-mir-583, hsa-mir-103a-1, hsa-mir-1256, hsa-mir-3151, hsa-mir-503, hsa-mir-1260a, hsa-mir-885, hsa-mir-92b, hsa-mir-98, hsa-mir-30a, hsa-mir-129-2,
hsa-mir-516b-1, hsa-mir-215, hsa-mir-1231, hsa-mir-628, hsa-mir-326, hsa-mir-198, hsa-let-7f-1, hsa-mir-650, hsa-mir-124-2, hsa-mir-564, hsa-let-7f-2, hsa-mir-361, hsa-mir-617, hsa-mir-138-2, hsa-mir-520f, hsa-mir-3179-1, hsa-mir-1299, hsa-mir-557, hsa-mir-384, hsa-mir-638, hsa-mir-432, hsa-mir-519e, hsa-mir-514a-3, hsa-mir-508, hsa-mir-126,
hsa-mir-454, hsa-mir-491, hsa-mir-138-1, hsa-let-7g, hsa-mir-377, hsa-mir-942, hsa-mir-378d-2, hsa-mir-217, hsa-mir-603, hsa-mir-523, hsa-mir-372, hsa-mir-675, hsa-mir-655, hsa-mir-455, hsa-mir-193a, hsa-mir-590, hsa-mir-16-1, hsa-mir-33b, hsa-mir-378f, hsa-mir-338, hsa-mir-200a, hsa-mir-518e, hsa-let-7c, hsa-mir-29b-1, hsa-mir-574,
hsa-mir-515-2, hsa-mir-29b-2, hsa-mir-431, hsa-mir-365a, hsa-mir-744, hsa-mir-133a-1, hsa-mir-296, hsa-mir-410, hsa-let-7a-2, hsa-mir-760, hsa-mir-378i, hsa-mir-30b, hsa-mir-224, hsa-mir-92a-2, hsa-mir-425, hsa-mir-374a, hsa-mir-642b, hsa-mir-1303, hsa-mir-489, hsa-mir-509-3, hsa-mir-612, hsa-mir-1915, hsa-mir-516b-2, hsa-mir-1224, hsa-mir-381,
hsa-mir-550b-1, hsa-mir-1234, hsa-mir-194-1, hsa-mir-450a-1, hsa-mir-1266, hsa-mir-518b, hsa-mir-23b, hsa-mir-301b, hsa-mir-544a, hsa-mir-3163, hsa-mir-449a, hsa-mir-625, hsa-mir-346, hsa-mir-522, hsa-mir-382, hsa-mir-93, hsa-mir-153-2, hsa-mir-331, hsa-mir-216b, hsa-mir-20b, hsa-mir-23a, hsa-mir-610, hsa-mir-659, hsa-mir-202, hsa-mir-520g,
hsa-mir-378h, hsa-mir-17, hsa-mir-1305, hsa-mir-32, hsa-mir-615, hsa-mir-192, hsa-mir-423, hsa-mir-1273c, hsa-mir-646, hsa-mir-551a, hsa-mir-1469, hsa-mir-873, hsa-mir-320b-2, hsa-mir-34a, hsa-mir-1179, hsa-mir-298, hsa-mir-197, hsa-mir-569, hsa-mir-194-2, hsa-mir-27a, hsa-mir-376a-1, hsa-mir-1275, hsa-mir-519d, hsa-mir-520c, hsa-mir-151a,
hsa-mir-211, hsa-let-7b, hsa-mir-92a-1, hsa-mir-595, hsa-mir-521-1, hsa-mir-598, hsa-mir-517a, hsa-mir-614, hsa-mir-509-2, hsa-mir-181c, hsa-mir-26a-1, hsa-mir-7-1, hsa-mir-518c, hsa-mir-19b-2, hsa-mir-208a, hsa-mir-518a-2, hsa-mir-149, hsa-mir-668, hsa-mir-409, hsa-mir-1301, hsa-mir-516a-2, hsa-mir-758, hsa-mir-3130-2, hsa-mir-142, hsa-mir-107,
hsa-mir-4257, hsa-mir-663b, hsa-mir-190b, hsa-mir-1302-5, hsa-mir-519a-2, hsa-mir-216a, hsa-mir-520e, hsa-mir-147a, hsa-mir-516a-1, hsa-mir-329-2, hsa-mir-125b-1, hsa-mir-596, hsa-mir-548a-3, hsa-mir-370, hsa-mir-141, hsa-mir-1286, hsa-mir-330, hsa-mir-181a-2, hsa-mir-599, hsa-mir-302f, hsa-mir-33a, hsa-mir-429, hsa-mir-660, hsa-mir-105-1, hsa-mir-1233-2,
hsa-mir-657, hsa-mir-527, hsa-mir-363, hsa-mir-374b, hsa-mir-365b, hsa-mir-550a-3, hsa-mir-15b, hsa-mir-506, hsa-mir-498, hsa-mir-1285-1, hsa-mir-518a-1, hsa-mir-515-1, hsa-mir-214, hsa-mir-485, hsa-mir-132, hsa-mir-16-2, hsa-mir-520b, hsa-mir-128-1, hsa-mir-497, hsa-mir-136, hsa-mir-933, hsa-mir-369, hsa-mir-608, hsa-mir-7-3, hsa-mir-1322,
hsa-mir-483, hsa-mir-570, hsa-mir-616, hsa-mir-125a, hsa-mir-329-1, hsa-mir-367, hsa-mir-362, hsa-mir-18b, hsa-mir-520a, hsa-mir-127, hsa-mir-144, hsa-mir-584, hsa-mir-153-1, hsa-mir-647, hsa-mir-200c, hsa-mir-1302-7, hsa-mir-103a-2, hsa-mir-519a-1, hsa-mir-345, hsa-mir-129-1, hsa-mir-10b, hsa-mir-31, hsa-mir-124-1, hsa-mir-1228, hsa-mir-19a,
hsa-mir-500b, hsa-mir-218-2, hsa-mir-155, hsa-mir-512-2, hsa-mir-383, hsa-mir-648, hsa-mir-663a, hsa-mir-150, hsa-mir-325, hsa-mir-320b-1, hsa-mir-188, hsa-mir-636, hsa-mir-548d-1, hsa-mir-196b, hsa-mir-106b, hsa-mir-499a, hsa-mir-449b, hsa-mir-9-1, hsa-mir-450a-2, hsa-mir-379, hsa-mir-1323, hsa-mir-378d-1, hsa-mir-708, hsa-mir-342, hsa-mir-3130-1,
hsa-mir-128-2, hsa-mir-548c, hsa-mir-1302-8, hsa-mir-548b, hsa-mir-1229, hsa-mir-524, hsa-mir-941-1, hsa-mir-34c, hsa-mir-199a-2, hsa-mir-513a-2, hsa-mir-26a-2, hsa-mir-561, hsa-mir-422a, hsa-mir-95, hsa-mir-154, hsa-mir-15a, hsa-mir-552, hsa-mir-1227, hsa-mir-513a-1, hsa-mir-25, hsa-mir-9-3, hsa-mir-101-1, hsa-mir-632, hsa-mir-103b-1, hsa-mir-567,
hsa-mir-433, hsa-mir-22, hsa-mir-320c-1, hsa-let-7d, hsa-mir-624, hsa-mir-513b, hsa-mir-320d-1, hsa-mir-572, hsa-mir-2355, hsa-mir-340, hsa-mir-424, hsa-mir-191, hsa-mir-101-2, hsa-mir-206, hsa-mir-205, hsa-mir-187, hsa-mir-105-2, hsa-mir-106a, hsa-mir-593, hsa-mir-212, hsa-mir-218-1, hsa-mir-499b, hsa-mir-148b, hsa-mir-143, hsa-mir-3940,
hsa-mir-99a, hsa-mir-371a, hsa-mir-376a-2, hsa-mir-711, hsa-mir-550a-1, hsa-mir-452, hsa-mir-190a, hsa-mir-24-1, hsa-mir-519c, hsa-mir-135a-2, hsa-mir-20a, hsa-mir-526a-2, hsa-mir-2861, hsa-let-7e, hsa-mir-1258, hsa-mir-493, hsa-mir-494, hsa-mir-130b, hsa-mir-526a-1, hsa-mir-200b, hsa-mir-1471, hsa-mir-1245a, hsa-mir-602, hsa-mir-500a, hsa-mir-548a-2,
hsa-mir-504, hsa-mir-148a, hsa-mir-302e, hsa-mir-204, hsa-mir-323b, hsa-mir-96, hsa-mir-520h, hsa-mir-1-2, hsa-mir-518f, hsa-mir-502, hsa-mir-137, hsa-mir-1285-2, hsa-mir-1207, hsa-mir-124-3, hsa-mir-1909, hsa-mir-1246, hsa-mir-301a, hsa-mir-941-3, hsa-mir-521-2, hsa-mir-195, hsa-mir-621, hsa-mir-492, hsa-mir-591, hsa-mir-1202, hsa-mir-1245b,
hsa-mir-1827, hsa-mir-520d, hsa-mir-514a-2, hsa-let-7a-1, hsa-mir-186, hsa-mir-19b-1, hsa-mir-222, hsa-mir-26b, hsa-mir-146b, hsa-mir-490, hsa-mir-139, hsa-mir-539, hsa-mir-517c, hsa-mir-3196, hsa-mir-378a, hsa-mir-1271, hsa-mir-29a, hsa-mir-299, hsa-mir-302c, hsa-mir-637, hsa-mir-183, hsa-mir-30c-1, hsa-mir-510, hsa-mir-378g, hsa-mir-122,
hsa-mir-941-4, hsa-mir-451b, hsa-mir-1183, hsa-let-7i, hsa-mir-766, hsa-mir-182, hsa-mir-100, hsa-mir-320c-2, hsa-mir-378e, hsa-mir-449c, hsa-mir-193b, hsa-mir-1302-3, hsa-mir-1290, hsa-mir-181d, hsa-mir-135b, hsa-mir-938, hsa-mir-577, hsa-mir-181b-2, hsa-mir-542, hsa-mir-718, hsa-mir-3186, hsa-mir-1302-4, hsa-mir-134, hsa-mir-196a-1, hsa-mir-525,
hsa-mir-411, hsa-mir-1302-2, hsa-mir-208b, hsa-mir-133a-2, hsa-mir-640, hsa-mir-145, hsa-mir-302b, hsa-mir-10a, hsa-mir-24-2, hsa-mir-376c, hsa-mir-30d, hsa-mir-140, hsa-mir-874, hsa-mir-633, hsa-mir-544b, hsa-mir-185, hsa-mir-671, hsa-mir-18a, hsa-mir-21, hsa-mir-300, hsa-mir-1181, hsa-mir-210, hsa-mir-652, hsa-mir-484, hsa-mir-487b,
hsa-mir-1-1, hsa-mir-767, hsa-mir-488, hsa-mir-135a-1, hsa-mir-328, hsa-mir-1293, hsa-mir-378b, hsa-mir-4306, hsa-mir-146a, hsa-mir-28, hsa-mir-509-1, hsa-mir-323a, hsa-mir-221, hsa-mir-630, hsa-mir-99b, hsa-mir-642a, hsa-mir-9-2, hsa-mir-605, hsa-mir-501, hsa-mir-337, hsa-mir-335, hsa-mir-184, hsa-mir-548d-2, hsa-mir-3179-2, hsa-mir-181a-1,
hsa-mir-297, hsa-mir-199b, hsa-mir-1302-6, hsa-mir-376b, hsa-mir-495, hsa-mir-922, hsa-mir-223, hsa-mir-592, hsa-mir-1296, hsa-mir-181b-1, hsa-mir-2110, hsa-mir-507, hsa-mir-661, hsa-mir-130a, hsa-mir-450b, hsa-mir-373, hsa-mir-147b, hsa-mir-302a, hsa-mir-29c, hsa-mir-514a-1, hsa-mir-378c, hsa-mir-30e, hsa-mir-7-2, hsa-mir-1297, hsa-mir-532,
hsa-mir-324, hsa-mir-550a-2, hsa-mir-487a, hsa-mir-1249, hsa-mir-512-1, hsa-mir-944, hsa-mir-601, hsa-mir-27b, hsa-mir-199a-1, hsa-mir-125b-2, hsa-mir-152, hsa-let-7a-3, hsa-mir-448, hsa-mir-526b, hsa-mir-3179-3, hsa-mir-34b, hsa-mir-550b-2, hsa-mir-30c-2, hsa-mir-3148, hsa-mir-765
